# PASK (PAS domain containing serine/threonine kinase)

Organism: Homo sapiens
Source: PTMsigDB
Category: kinase substrate sites from in vitro kinase-to-phosphosite screens

Substrates and sites (7):
- GTF2F1 (general transcription factor IIF subunit 1): T156
- H7BZJ3: S1
- PASK (PAS domain containing serine/threonine kinase): S1280; S1284; S1287
- PRRC2B (proline rich coiled-coil 2B): S1132
- YAP1 (Yes1 associated transcriptional regulator): S109; T114
- ZNF143 (zinc finger protein 143): T321
- ZRANB2 (zinc finger RANBP2-type containing 2): S305
